ZNF830 (zinc finger protein 830)
Homo sapiens, ChEA3 tissue library, pancreas

Content: genes co-expressed with the factor in samples of this tissue

Co-expressed genes (300):
CDC26, MTRES1, NFU1, PIN4, ZNG1B, KGD4, MRPS18C, NDUFB6, LSM6, COMMD1, LSM1, PLGRKT, COA5, NDUFS4, IMMP2L, CMC1, DYNLT2B, ZBED11, POLR2J, RBX1, SS18L2, NDUFB5, PTRHD1, TRAPPC2B, NDUFAF2,
NBDY, SMIM26, TCEAL1, RNF7, TMEM60, HMGN3, HPF1, FMC1, ZNF576, SMIM20, DMAC1, TOMM7, SMIM11, HDDC2, NDUFA2, ANAPC11, MRPS33, UQCR10, PHOSPHO2, DPY30, DEMA1, MTX2, MRPL34, DNAJC19, BOLA3,
METTL23, LIPT1, RWDD1, METTL5, LENG1, SWI5, ATP5PF, MRPL53, SRI, LSM3, RPA3, UQCC2, HIGD2A, COX7A2L, COMMD8, ATOX1, FAM218A, MORN2, ZSWIM7, SPCS1, MRPL14, DGUOK, POLR2F, HINT1, FDX2,
RPL26L1, NIPSNAP3A, ACYP2, MRPL40, C8orf76, SEM1, MED10, GTF3C6, COX6B1, UQCR11, HSCB, LAMTOR4, CHMP5, NDUFA8, GET1, ARMCX7P, RP11-195F19.5, SERF1A, TIMM13, SNU13, SMDT1, MRPL32, GTPBP8, NDUFS6, ABRACL,
MCEE, FAM162A, YBEY, KRT10-AS1, DDT, NUDCD2, RSPH9, FAM229B, MPC1, C1D, TBPL1, SRP19, COX7A2, CHCHD7, RPP21, ENY2, COX7C, MPLKIP, COX6C, MRPL54, TBCA, DDTL, COX5B, SUMO2, ACOT13,
MKKS, NDUFA7, IDNK, ATP6V1F, TMEM242, C19orf53, PIGF, TMEM11, TMEM18, GNG10, FABP5, THOC7, POLR2K, CIMIP2A, SARNP, NDUFB4, PSMG2, ORMDL1, TOMM6, CHCHD5, MRPL27, STX8, MED30, DCTN6, RPS14,
RNF113A, MRPL22, LSM7, SMIM19, MRPL18, TSTD3P, WDR83OS, NDUFB11, RP11-193E15.4, LRRC75A, DYNLT1, NDUFB2, TTC32, C19orf73, DECR1, TMEM14A, CTC-260F20.3, TMA7, MIEN1, UXT, ZNF706, SEC61B, ATG10, RP11-49K24.6, ATP5F1AP2,
RP11-558O12.1, TIMM9, MED7, ANAPC10, SPDYA, TXNL1, PSENEN, RPS27A, MTLN, BRK1, COA3, NDUFA12, LSM8, THAP1, RBMX2, CNBD2, ISCA2, ZNHIT3, PIGP, SOD1, NDUFAF3, UQCC5, MTCP1, MCUB, UQCRQ,
SWSAP1, CHCHD1, C2orf76, TMEM42, SNRPD3, CUTA, DCTN3, RPL17-C18orf32, ATP6V0E1, MCTS1, LSM5, EXOSC3, NDUFV2, DBI, COPS9, TIMMDC1, ATP5F1E, RP1-37E16.12, OCIAD2, IER3IP1, SERF1B, VMA22, NDUFA6, MRPS28, FRG1,
TRAPPC6A, KIF9, SUMO1, ATP6V1C2, NDUFB3, JAGN1, ZNF404, PEX39, SRA1, NTAQ1, SH3BGR, RP11-10D7.5, VPS29, BET1, RPL12, MCMDC2, SETD9, CYB5A, MICOS13, MRPL47, MRPS21, RPL31, CTD-2550O8.5, CAMLG, KRT222,
AP2S1, SDHAF3, MRPL1, ANKRD39, AK6, RP11-864N7.2, TXNDC17, CEP15, FSCN3, PPA2, CISD3, DGCR6, STMP1, RP11-434D12.1, FAM133DP, PET100, IAH1, WASHC3, TOMM22, CTC-451P13.1, NDUFAB1, RPL32P34, ALKBH7, SURF1, TMEM220,
HIKESHI, SMIM11B, ATPAF2, GTF2A2, ZCCHC10, NDUFAF8, SNRPB2, ZNF90, BUD31, SPIN2B, LAMTOR5, COX16, SDF2, MTHFS, CCDC167, MRPL13, NUDT2, RPL23A, MEA1, TFB1M, MRPS14, COMMD10, GADD45GIP1, PTS, LYRM9
